Cell type: Follicular regulatory T(Tfr) cell, Intestine
Species: Homo sapiens
Database: CellMarker 2.0
Papers: Multiplexed single-cell analysis reveals prognostic and nonprognostic T cell types in human colorectal cancer. JCI insight 2022 (PMID 35192548)
Tissue: Intestine
Condition: normal

Marker genes (1):
- CXCR5 (C-X-C motif chemokine receptor 5): experiment (PMID 35192548)
